Disease: mandibuloacral dysplasia type B lipodystrophy
Species: Danio rerio
Database: Alliance of Genome Resources disease annotations
Description: A mandibuloacral dysplasia that has material basis in compound heterozygous mutation in the ZMPSTE24 gene on chromosome 1p34 and that is characterized by postnatal growth retardation, craniofacial anomalies such as mandibular hypoplasia, skeletal anomalies such as progressive osteolysis of the terminal phalanges and clavicles, and skin changes such as mottled hyperpigmentation and atrophy. The lipodystrophy is characterized by generalized loss of subcutaneous fat involving the face, trunk, and extremities.
Identifier: DOID:0081129
Synonyms: lipodystrophy type B associated with mandibuloacral dysplasia; MADB; Mandibuloacral Dysplasia with Type B Lipodystrophy
Parent terms: is a autosomal recessive disease; is a mandibuloacral dysplasia; is a lipodystrophy; is a Craniofacial Abnormalities
Evidence codes: IEA electronic annotation

Associated genes (1):
- zmpste24 (zinc metallopeptidase, STE24 homolog): implicated via orthology, IEA based on ZMPSTE24 (Hsa)
